NONMMUG030318
Mus musculus, miEAA, NPInter mature

microRNAs (3):
mmu-miR-139-5p, mmu-miR-500-3p, mmu-miR-501-3p
